negative regulation of retinoic acid receptor signaling pathway
Homo sapiens, Gene Ontology annotations

Any process that stops, prevents, or reduces the frequency, rate or extent of retinoic acid receptor signaling pathway activity.

Identifier: GO:0048387
Synonyms: down regulation of retinoic acid receptor signaling pathway; down-regulation of retinoic acid receptor signaling pathway; downregulation of retinoic acid receptor signaling pathway; negative regulation of RAR signaling pathway; negative regulation of RAR signalling pathway; negative regulation of retinoic acid receptor signalling pathway
Parent terms: is a regulation of retinoic acid receptor signaling pathway; is a negative regulation of intracellular signal transduction
Regulates: negatively regulates retinoic acid receptor signaling pathway
Aspect: biological process
Evidence codes: IDA direct assay; IMP mutant phenotype; NAS non-traceable author statement; TAS traceable author statement

Genes annotated directly (7):
- CALR (calreticulin): involved in, IDA PMID:8107809
- CNOT1 (CCR4-NOT transcription complex subunit 1): involved in, IDA PMID:16778766
- CYP26A1 (cytochrome P450 family 26 subfamily A member 1): involved in, TAS PMID:14532297
- CYP26B1 (cytochrome P450 family 26 subfamily B member 1): involved in, TAS PMID:14532297
- CYP26C1 (cytochrome P450 family 26 subfamily C member 1): involved in, NAS PMID:14532297
- EZH2 (enhancer of zeste 2 polycomb repressive complex 2 subunit): involved in, IMP PMID:16179254
- PRAME (PRAME nuclear receptor transcriptional regulator): involved in, IDA PMID:16179254
